# chemokine (C-C motif) ligand 5 binding

Organism: Homo sapiens
Source: Gene Ontology annotations
Aspect: molecular function
Evidence codes: IBA biological aspect of ancestor; IPI physical interaction

Binding to chemokine (C-C motif) ligand 5.

Genes annotated directly (2):
- CCR1 (C-C motif chemokine receptor 1): enables, IPI with CCL5 PMID:10660125; IPI with CCL5 PMID:10734056; IPI with CCL5 PMID:7545673; IPI with CCL5 PMID:8699119; 1 more
- CCR5 (C-C motif chemokine receptor 5): enables, IPI with CCL5 PMID:8699119; IBA

Identifier: GO:0071791
Synonyms: CCL5 binding; RANTES binding; Regulated upon Activation, Normal T-cell Expressed, and Secreted binding
Parent terms: is a C-C chemokine binding
